# cl-48 cell

Organism: Homo sapiens
Source: Harmonizome dataset TISSUES Curated Tissue Protein Expression Evidence Scores
Set type: tissue
Association: protein-tissue associations by integrating evidence from manual literature curation
Measurement: association by literature curation

Normal human fetal liver cell line. (BRENDA Tissue and Enzyme Source Ontology, BTO_0005288)

Genes (199):
ADH4, AGA, AGPAT3, AHCTF1, AHSG, AIMP2, AK2, ALB, ANKRD49, AP1AR, AP3D1, ARL17A, ARL17B, ARPC2, ARPC4, ASPG, ATAD2, ATG4D, ATG5, ATP5IF1, ATP5MJ, ATPAF1, B4GALT1, BIRC2, BIRC3,
BLOC1S2, BNIP3L, BRF2, BTG2, CALD1, CEPT1, CIAPIN1, CIB1, CLEC2D, CLU, COQ6, CPD, CREB3, CSGALNACT2, CTNNB1, CUL4B, CYP3A7, CYP4F2, CYP4F3, DCAF11, DDR1, DNALI1, DPYSL2, EDA, EEF1G,
EGFL6, EIF2AK1, EIF3J, EPHX1, EPOR, ERGIC3, ERMAP, ETFB, ETFDH, FAM156A, FGG, FNDC5, FRA10AC1, GFER, GK, GPD1, GPX3, GSDMB, GSTM1, HBG1, HBG2, HEMGN, IGFBP2, IGHG2, ILF2,
IMMT, INSR, ITGA2B, ITIH4, ITSN1, ITSN2, LAMTOR3, LEPR, LIMS1, LRRC59, LSM3, LSS, LY86, MAGED1, MAP3K4, MAP4K1, MASP1, MCM10, MED12L, MEG3, MMP25, MPZL1, MS4A6A, MT1F, MT1H,
MTR, MYL4, NCOR2, NDUFAF7, NFE2, NFE2L2, NIN, NPDC1, NTN4, NUP50, NUSAP1, OGFOD2, OLA1, OXA1L, PAFAH1B2, PAFAH1B3, PARL, PECR, PHACTR4, PHLDA1, PIK3AP1, PLEKHO1, PPME1, PRG4, PRKAG1,
PROM1, PRSS53, PSG4, PSG9, PTAFR, PTP4A1, PTTG1, PURA, RAD23A, RBM26, RBP4, REN, RNASE3, RPS14, RPS4Y1, RUVBL2, SACS, SDR9C7, SERPINA1, SERPINA10, SERPINA11, SERPINA4, SERPINC1, SF1, SGMS1,
SLC22A4, SLC22A9, SLC23A1, SLC25A39, SLC25A47, SLC2A5, SLC37A4, SLMAP, SMARCD2, SMC2, SPI1, SPTAN1, ST3GAL1, ST6GALNAC4, STIM1, STOML1, STRADB, SULT1C2, SYAP1, TACO1, TAF11, TAX1BP1, TBC1D4, TF, TGOLN2,
THPO, TIMM50, TLR4, TMCO6, TMEM184C, TMEM254, TMEM268, TMEM59, TMOD1, TMPRSS6, TMT1A, TNFSF12, TRAPPC6B, TST, UBE2Q1, UGGT2, USP39, USP54, VRK1, WARS1, WDR26, YOD1, ZC3HAV1, ZNF367
